# NR1H3 (nuclear receptor subfamily 1 group H member 3)

Organism: Homo sapiens
Source: ChEA3, Enrichr query co-occurrence library
Content: the 300 genes that most often appear with the factor in gene lists submitted for enrichment analysis

Co-occurring genes (299):
BHLHE40 APOE CXCL10 DLEC1 AURKB PPARG C3 FOS PTP4A3 HMOX1 HOOK2 NCOA3 EGR1 FANCA CDKN1A DDR2 TGM2 TINAGL1 CD14 GDF15 ABCA1 CXXC1 ATF3 TGFBI CEBPB
ICAM1 GPX3 GBP2 CEBPA LGALS3 MGST1 ABCC3 TNFAIP2 GPNMB MAFB SGK1 FCGRT TXNIP CCND1 LPL KLF4 JUN DDIT4 IER3 STAT1 S100A4 PLPPR3 MGLL CCL2 CSTB
IRF7 FN1 PRNP PXDN ISG20 NFKBIA ITM2C LGALS3BP SERPING1 CD36 IFIT3 IFITM3 CTSH SLC40A1 C1QB CTSS ID2 PKN1 G0S2 ID1 IRF8 PCDHB16 MYC ISG15 TIMP1
DUSP6 CD74 CTSC EPHX1 ACP2 IFITM1 CD44 GADD45B VCAM1 ID3 C1QA SELENOP ADM MT2A IGFBP4 FADS1 PLA2G7 CSF1R PLIN2 CAPG IRF1 MMP9 CTDSP2 CEBPD THBS1
SLC7A7 CXCR4 ENPP2 PRKCSH CKB ANPEP CTSD JUNB RGS2 HSPB1 EMP1 CLU IFIT2 DHRS3 SERPINE1 LGMN MAF NDRG1 PLTP LRIG1 PTGS2 IL1B DUSP12 MMP14 APOC1
CYP1B1 CA2 PLAUR ANXA2 ITGB2 PLAU SOD2 ANXA1 IFIT1 BCL3 TNFAIP3 ACP5 BCL6 EPAS1 GSN UPP1 CCL5 PSMB9 LGALS1 SOAT2 RSAD2 SOCS3 BIRC3 DRAM1 EGR2
C1QC CHEK2 SERPINB8 RGL1 VIM CTSB UBE2L6 CTSK S100A8 CFB SLC7A11 ZFP36 CP HOOK3 TCN2 DNPEP PLPP3 SLC22A5 CYP27A1 GLUL NINJ1 SPARC IL18 SCGB1D1 CD9
NUPR1 TNFSF10 DPYSL2 SPI1 ALDH1A1 FCER1G NDRG2 IL7R ANGPTL4 PSMB8 PFKFB3 CTSZ ALDH2 IGF1 SPHK1 PGF MAP3K8 HOOK1 PLEK IL1RN IGFBP3 GRN RIN2 ACSL1 DAB2
FGR LCN2 FGL2 IFI30 MAFF IQGAP2 S100A9 SELENBP1 POLR2D SMIM29 CXCL12 CCND2 C1D TYROBP VDR VEGFA SGK3 FABP5P1 ETS1 HYAL1 TIMP3 MTCH1 S100A6 PYGL FABP4
FOSB CASP1 SLC15A3 BTG2 LY6E ACTA2 TLR2 TFRC ETS2 NR4A1 SDC4 PDK4 SLC38A1 PDPK1 CFH TNFRSF1B LAPTM5 MMP2 IFIH1 KLF2 NQO1 CD68 SERPINF1 ASS1 HCK
INSIG1 HFE HECA SNX10 CD83 HSD11B1 HIF1A IGFBP6 PAPSS2 LGALS13 GPX1 CITED2 LHFPL2 GADD45G HTRA1 CXCL16 KLF6 CCN2 SLC11A1 TNFRSF1A VSIG2 GLRX UCP2 AXL NEURL1
AIF1 TIMP2 IDH1 CAV1 SREBF1 PROS1 TSC22D3 FBP1 SEC14L2 SQOR DCN IRS2 SMAD3 CNTN1 CD38 MERTK DPP4 PHLDA1 TCF7L2 FASN POLR1G BST2 EDN1 NR4A2
